Organism: Homo sapiens
Source: Alliance of Genome Resources disease annotations
Evidence codes: IAGP association of genotype and phenotype

Associated genes (1):
- SP7 (Sp7 transcription factor): implicated, IAGP

Disease: osteogenesis imperfecta type 12
An osteogenesis imperfecta that has material basis in mutation in the SP7 gene on chromosome 12q13.
Identifier: DOID:0110348
Synonyms: OI12; OI, TYPE XII; Osteogenesis Imperfecta, Type XII
Parent terms: is a autosomal recessive disease; is a osteogenesis imperfecta
